Compound: flavin adenine dinucleotide
Species: Homo sapiens
Database: Probes & Drugs

Targets (13):
- DPYD (dihydropyrimidine dehydrogenase): inhibitor
- MEN1 (menin 1): biochemical pActivity 6.1
- NOS1 (nitric oxide synthase 1): inhibitor
- TXNRD1 (thioredoxin reductase 1): inhibitor
- MAOB (monoamine oxidase B): inhibitor
- GSR (glutathione-disulfide reductase): inhibitor
- KMT2A (lysine methyltransferase 2A): biochemical pActivity 4.4
- MAOA (monoamine oxidase A): inhibitor
- XDH (xanthine dehydrogenase): inhibitor
- HTT (huntingtin): biochemical pActivity 4.8
- NQO2 (N-ribosyldihydronicotinamide:quinone dehydrogenase 2): inhibitor
- NDUFA9 (NADH:ubiquinone oxidoreductase subunit A9): cofactor
- NQO1 (NAD(P)H quinone dehydrogenase 1): inhibitor
